# RIMR(WBbt:0005053)

Organism: Caenorhabditis elegans
Source: WormEnrichr library Anatomic Associations WormBase 2018
Set type: genes associated with an anatomical structure

Genes (26):
cam-1, efn-2, syg-2, mod-1, frpr-18, glr-1, tax-6, gcy-13, nkat-1, cex-1, rig-6, lite-1, magi-1, pdf-2, syg-1, ncr-1, che-7, hst-2, add-1, acr-15, nmr-1, tdc-1, eat-4, hst-6, flp-18,
goa-1
